PMC12464728-HSR2-8-e71283-s008.pdf-350-SP110_SP110
Homo sapiens, Harmonizome dataset Rummagene Transcription Factor Associations 2026

Study: PMC12464728
Set type: transcription factor
Association: gene-transcription factor associations from automated text-mining of biomedical literature
Measurement: association by text-mining

Genes (46):
- AIRE (autoimmune regulator)
- BACH1 (BTB domain and CNC homolog 1)
- BATF2 (basic leucine zipper ATF-like transcription factor 2)
- CEBPB (CCAAT enhancer binding protein beta)
- CEBPE (CCAAT enhancer binding protein epsilon)
- CREB5 (cAMP responsive element binding protein 5)
- CREM (cAMP responsive element modulator)
- CSRNP1 (cysteine and serine rich nuclear protein 1)
- ETV3 (ETS variant transcription factor 3)
- ETV7 (ETS variant transcription factor 7)
- FOSL2 (FOS like 2, AP-1 transcription factor subunit)
- GCM1 (GCM transcription factor 1)
- GFI1 (growth factor independent 1 transcriptional repressor)
- GTF2B (general transcription factor IIB)
- HESX1 (HESX homeobox 1)
- HLX (H2.0 like homeobox)
- HMX3 (H6 family homeobox 3)
- IKZF1 (IKAROS family zinc finger 1)
- IKZF2 (IKAROS family zinc finger 2)
- IKZF5 (IKAROS family zinc finger 5)
- IRF7 (interferon regulatory factor 7)
- JUNB (JunB proto-oncogene, AP-1 transcription factor subunit)
- JUND (JunD proto-oncogene, AP-1 transcription factor subunit)
- LEUTX (leucine twenty homeobox)
- MAFB (MAF bZIP transcription factor B)
- MECOM (MDS1 and EVI1 complex locus)
- MXD1 (MAX dimerization protein 1)
- NCOA3 (nuclear receptor coactivator 3)
- NFATC1 (nuclear factor of activated T cells 1)
- NR4A1 (nuclear receptor subfamily 4 group A member 1)
- PHF21A (PHD finger protein 21A)
- PLSCR1 (phospholipid scramblase 1)
- PPARD (peroxisome proliferator activated receptor delta)
- PROX2 (prospero homeobox 2)
- RAG1 (recombination activating 1)
- SNAI3 (snail family transcriptional repressor 3)
- SPIB (Spi-B transcription factor)
- TET2 (tet methylcytosine dioxygenase 2)
- ZBED1 (zinc finger BED-type containing 1)
- ZBED2 (zinc finger BED-type containing 2)
- ZNF292 (zinc finger protein 292)
- ZNF366 (zinc finger protein 366)
- ZNF460 (zinc finger protein 460)
- ZNF679 (zinc finger protein 679)
- ZNF705A (zinc finger protein 705A)
- ZNF831 (zinc finger protein 831)
